Organism: Caenorhabditis elegans
Source: WormEnrichr library Anatomic Associations WormBase 2018
Set type: genes associated with an anatomical structure

Genes (26):
arl-13, arl-6, bbs-1, bbs-2, bbs-5, bbs-8, cat-2, ceh-13, che-13, che-2, dmd-3, eat-20, gly-2, ins-2, ldb-1, lov-1, mab-20, mab-21, mab-23, mab-3, mec-6, osm-12, osm-5, pkd-2, sop-3,
unc-130

Set: R5AL(WBbt:0004024)
